nuclear mRNA surveillance of mRNA 3'-end processing
Gallus gallus, Gene Ontology annotations

The set of processes involved in identifying and degrading mRNAs with incorrectly formed 3'-ends within the nucleus.

Identifier: GO:0071031
Synonyms: nuclear mRNA catabolic process of mRNA with aberrant 3'-ends; nuclear mRNA quality control of mRNAs with aberrant 3'-ends
Parent terms: is a nuclear mRNA surveillance
Aspect: biological process
Evidence codes: IBA biological aspect of ancestor

Genes annotated directly (2):
- ZCCHC7 (zinc finger CCHC-type containing 7): involved in, IBA
- DIS3 (DIS3 homolog, exosome endoribonuclease and 3'-5' exoribonuclease): involved in, IBA
